Set: autolysosome
Species: Homo sapiens
Database: Harmonizome dataset COMPARTMENTS Text-mining Protein Localization Evidence Scores
Description: A type of secondary lysosome in which a primary lysosome has fused with the outer membrane of an autophagosome. It is involved in the second step of autophagy in which it degrades contents with acidic lysosomal hydrolases. (Gene Ontology, GO_0044754)
Set type: cellular component
Association: protein-cellular component associations from automated text-mining of biomedical literature
Measurement: association by text-mining

Genes (126):
- BECN1 (beclin 1)
- ATG5 (autophagy related 5)
- MAP1LC3B (microtubule associated protein 1 light chain 3 beta)
- MAP4 (microtubule associated protein 4)
- MAP2 (microtubule associated protein 2)
- LAMP1 (lysosome associated membrane protein 1)
- MAPT (microtubule associated protein tau)
- SQSTM1 (sequestosome 1)
- ATG7 (autophagy related 7)
- MTOR (mechanistic target of rapamycin kinase)
- CTSD (cathepsin D)
- ATG12 (autophagy related 12)
- LAMP2 (lysosome associated membrane protein 2)
- TECPR1 (tectonin beta-propeller repeat containing 1)
- LYG2 (lysozyme g2)
- CTSB (cathepsin B)
- ACOD1 (aconitate decarboxylase 1)
- EPG5 (ectopic P-granules 5 autophagy tethering factor)
- EPGN (epithelial mitogen)
- TFEB (transcription factor EB)
- CTSS (cathepsin S)
- ULK1 (unc-51 like autophagy activating kinase 1)
- SERPINA13P (serpin family A member 13, pseudogene)
- SPNS1 (SPNS lysolipid transporter 1, lysophospholipid)
- COMTD1 (catechol-O-methyltransferase domain containing 1)
- BHMT (betaine--homocysteine S-methyltransferase)
- RNF185 (ring finger protein 185)
- BNIP3 (BCL2 interacting protein 3)
- PIK3C3 (phosphatidylinositol 3-kinase catalytic subunit type 3)
- ACP3 (acid phosphatase 3)
- ATG16L1 (autophagy related 16 like 1)
- REG3G (regenerating family member 3 gamma)
- MAP1A (microtubule associated protein 1A)
- SNAPIN (SNAP associated protein)
- SLC25A30 (solute carrier family 25 member 30)
- CTSL (cathepsin L)
- ATG4C (autophagy related 4C cysteine peptidase)
- VMP1 (vacuole membrane protein 1)
- IFIT5 (interferon induced protein with tetratricopeptide repeats 5)
- NPRL2 (NPR2 like, GATOR1 complex subunit)
- HMGB1 (high mobility group box 1)
- CLEC16A (C-type lectin domain containing 16A)
- GAA (alpha glucosidase)
- EI24 (EI24 autophagy associated transmembrane protein)
- DAPK2 (death associated protein kinase 2)
- SCRG1 (stimulator of chondrogenesis 1)
- AKT1 (AKT serine/threonine kinase 1)
- MAP2K2 (mitogen-activated protein kinase kinase 2)
- SLC4A1AP (solute carrier family 4 member 1 adaptor protein)
- PPP2R2B (protein phosphatase 2 regulatory subunit Bbeta)
- CPNE1 (copine 1)
- BANF1 (barrier to autointegration nuclear assembly factor 1)
- VAMP5 (vesicle associated membrane protein 5)
- VTI1B (vesicle transport through interaction with t-SNAREs 1B)
- CASP3 (caspase 3)
- SMPD1 (sphingomyelin phosphodiesterase 1)
- WIPI1 (WD repeat domain, phosphoinositide interacting 1)
- ATG3 (autophagy related 3)
- MAVS (mitochondrial antiviral signaling protein)
- BCL2 (BCL2 apoptosis regulator)
- ST8SIA1 (ST8 alpha-N-acetyl-neuraminide alpha-2,8-sialyltransferase 1)
- NCOA4 (nuclear receptor coactivator 4)
- BAG3 (BAG cochaperone 3)
- DCTN2 (dynactin subunit 2)
- SLC49A4 (solute carrier family 49 member 4)
- RPS6KB1 (ribosomal protein S6 kinase B1)
- RAB12 (RAB12, member RAS oncogene family)
- ZC3H12A (zinc finger CCCH-type containing 12A)
- BNIP1 (BCL2 interacting protein 1)
- KCNJ13 (potassium inwardly rectifying channel subfamily J member 13)
- HDAC10 (histone deacetylase 10)
- EXOC2 (exocyst complex component 2)
- CERS1 (ceramide synthase 1)
- BAMBI (BMP and activin membrane bound inhibitor)
- DIRAS3 (DIRAS family GTPase 3)
- RAB24 (RAB24, member RAS oncogene family)
- CALCOCO2 (calcium binding and coiled-coil domain 2)
- CSTB (cystatin B)
- VAC14 (VAC14 component of PIKFYVE complex)
- AMBRA1 (autophagy and beclin 1 regulator 1)
- MAP1LC3A (microtubule associated protein 1 light chain 3 alpha)
- GNE (glucosamine (UDP-N-acetyl)-2-epimerase/N-acetylmannosamine kinase)
- MCOLN1 (mucolipin TRP cation channel 1)
- SEC31A (SEC31 homolog A, COPII component)
- RAB7A (RAB7A, member RAS oncogene family)
- MTM1 (myotubularin 1)
- EXOC3 (exocyst complex component 3)
- PDE6D (phosphodiesterase 6D)
- TSKU (tsukushi, small leucine rich proteoglycan)
- CD164 (CD164 molecule)
- PSAP (prosaposin)
- CMAS (cytidine monophosphate N-acetylneuraminic acid synthetase)
- NHLRC1 (NHL repeat containing E3 ubiquitin protein ligase 1)
- STX17 (syntaxin 17)
- IGF2R (insulin like growth factor 2 receptor)
- TIAL1 (TIA1 cytotoxic granule associated RNA binding protein like 1)
- NPPB (natriuretic peptide B)
- ACIN1 (apoptotic chromatin condensation inducer 1)
- LGALS8 (galectin 8)
- MAGI2 (membrane associated guanylate kinase, WW and PDZ domain containing 2)
- PTEN (phosphatase and tensin homolog)
- LRRK2 (leucine rich repeat kinase 2)
- DCLK3 (doublecortin like kinase 3)
- RPS6KB2 (ribosomal protein S6 kinase B2)
- DNAH8 (dynein axonemal heavy chain 8)
- ITCH (itchy E3 ubiquitin protein ligase)
- GOPC (golgi associated PDZ and coiled-coil motif containing)
- MT3 (metallothionein 3)
- CA3 (carbonic anhydrase 3)
- CYP2B6 (cytochrome P450 family 2 subfamily B member 6)
- NPRL3 (NPR3 like, GATOR1 complex subunit)
- EIF4EBP1 (eukaryotic translation initiation factor 4E binding protein 1)
- NPPA (natriuretic peptide A)
- GNPTAB (N-acetylglucosamine-1-phosphate transferase subunits alpha and beta)
- HTT (huntingtin)
- CLN6 (CLN6 transmembrane ER protein)
- FASLG (Fas ligand)
- VAMP3 (vesicle associated membrane protein 3)
- TGM2 (transglutaminase 2)
- ATG4B (autophagy related 4B cysteine peptidase)
- RALA (RAS like proto-oncogene A)
- ROCK1 (Rho associated coiled-coil containing protein kinase 1)
- ATG14 (autophagy related 14)
- PIKFYVE (phosphoinositide kinase, FYVE-type zinc finger containing)
- PI3 (peptidase inhibitor 3)
- SOD2 (superoxide dismutase 2)
